# Bladder-vein Endothelial Cell

Organism: Homo sapiens
Source: Enrichr library Tabula Sapiens
Set type: marker genes of a cell type
Resource: https://tabula-sapiens-portal.ds.czbiohub.org/

Genes (100):
ACKR1, ACTG1, B2M, CD74, CLU, EEF1A1, EIF1, FAU, FOS, FTH1, FTL, GAPDH, H3-3B, HLA-A, HLA-B, HLA-E, IER3, IFI27, IFITM3, IGFBP7, ITM2B, JUND, MT-ATP6, MT-CO1, MT-CO2,
MT-CO3, MT-CYB, MT-ND1, MT-ND2, MT-ND3, MT-ND4, MT-ND5, MT2A, MYL6, NACA, NFKBIA, PTMA, RACK1, RPL10A, RPL11, RPL12, RPL13A, RPL14, RPL15, RPL18, RPL18A, RPL19, RPL21, RPL27A, RPL28,
RPL29, RPL3, RPL30, RPL32, RPL34, RPL35A, RPL36, RPL37, RPL37A, RPL39, RPL41, RPL5, RPL6, RPL7A, RPL8, RPL9, RPLP1, RPLP2, RPS11, RPS13, RPS14, RPS15, RPS15A, RPS16, RPS18,
RPS19, RPS2, RPS20, RPS23, RPS24, RPS27, RPS27A, RPS28, RPS3, RPS3A, RPS4X, RPS5, RPS6, RPS7, RPS8, RPS9, S100A6, SOCS3, SPARCL1, TM4SF1, TMSB10, TMSB4X, TPT1, VIM, ZFP36
